# PMC5487853 F2

Organism: Homo sapiens
Source: Enrichr library PFOCR Pathways 2023
Set type: genes read from a pathway figure of a published paper
Resource: https://pfocr.wikipathways.org/

Genes (13):
OFD1, RAD50, CEP63, SDCCAG8, CDK1, MRE11, ATR, PCM1, MDC1, CDK2, CEP164, ATM, INPP5E

Study: PMC5487853
